# TMEM220-AS1

Organism: Homo sapiens
Source: Enrichr library lncHUB lncRNA Co-Expression
Set type: genes whose expression correlates most with the named gene across public RNA-seq samples
Resource: https://amp.pharm.mssm.edu/lnchub/

Genes (100):
UPB1, UGT2B10, SARDH, KLKB1, HPX, RDH16, HAAO, PIPOX, SAA4, SLC10A1, APOA5, LEAP2, ST20-MTHFS, TFR2, ACAA1, ADI1, MTARC2, SERPINA11, F9, PON1, ABCG8, SERPIND1, HSD17B6, OTC, HMGCL,
TMEM220, F12, ADH4, CPN2, HAO1, DCXR, ABCG5, NR1I3, F11, ADH6, BTD, SLCO1B1, PROZ, A1CF, DLEC1, HGD, AMBP, ACSM5, PXMP2, UROC1, SPRYD4, SERPINA4, SLC27A5, COQ6, PLGLB2,
EPHX2, AFM, C6, MTHFS, AMDHD1, APOF, LPA, HPR, APOC4, GCKR, A1BG, MST1, FTCD, CYP2C9, CYP4A22, RGN, ALB, CYP2C8, SERPINA10, F2, SLC13A5, ADH1A, F7, ANG, ASGR2,
MASP2, TEX56P, ITIH4, CFHR2, SLC2A2, C8B, PLG, PLGLB1, GYS2, SLC38A4, SLC25A20, MAT1A, GAMT, SERPINF2, C8A, ITIH1, CPB2, AGXT, ANGPTL3, ACOT12, ASGR1, MIP, PROC, CYP4F2, ASPDH
